Gene list: TG(20:2n6/20:5(5Z,8Z,11Z,14Z,17Z)/22:2(13Z,16Z))
Species: Homo sapiens
Database: Harmonizome dataset HMDB Metabolites of Enzymes
Link: http://www.hmdb.ca/metabolites/HMDB53605
Set type: metabolite
Association: protein-metabolite associations by manual literature curation
Measurement: association by literature curation

Genes (34):
- PNLIPRP2 (pancreatic lipase related protein 2 (gene/pseudogene))
- CD36 (CD36 molecule (CD36 blood group))
- CETP (cholesteryl ester transfer protein)
- PNLIP (pancreatic lipase)
- APOA4 (apolipoprotein A4)
- DGAT1 (diacylglycerol O-acyltransferase 1)
- LIPC (lipase C, hepatic type)
- LPL (lipoprotein lipase)
- APOA5 (apolipoprotein A5)
- CPT1B (carnitine palmitoyltransferase 1B)
- DGAT2 (diacylglycerol O-acyltransferase 2)
- MOGAT1 (monoacylglycerol O-acyltransferase 1)
- CPT2 (carnitine palmitoyltransferase 2)
- MOGAT3 (monoacylglycerol O-acyltransferase 3)
- MGLL (monoglyceride lipase)
- PLB1 (phospholipase B1)
- APOE (apolipoprotein E)
- MOGAT2 (monoacylglycerol O-acyltransferase 2)
- CEL (carboxyl ester lipase)
- CES1 (carboxylesterase 1)
- LIPG (lipase G, endothelial type)
- PNLIPRP1 (pancreatic lipase related protein 1)
- LIPE (lipase E, hormone sensitive type)
- APOA1 (apolipoprotein A1)
- SLC27A1 (solute carrier family 27 member 1)
- CPT1A (carnitine palmitoyltransferase 1A)
- APOB (apolipoprotein B)
- P4HB (prolyl 4-hydroxylase subunit beta)
- LIPF (lipase F, gastric type)
- APOC3 (apolipoprotein C3)
- MTTP (microsomal triglyceride transfer protein)
- LIPA (lipase A, lysosomal acid type)
- PNPLA4 (patatin like domain 4, phospholipase and triacylglycerol lipase)
- PNPLA3 (patatin like domain 3, 1-acylglycerol-3-phosphate O-acyltransferase)
